Organism: Homo sapiens
Source: Harmonizome dataset Allen Brain Atlas Adult Human Brain Tissue Gene Expression Profiles
Set type: tissue
Association: gene-tissue associations by differential expression of gene across tissues
Measurement: gene expression by microarray

High expression (433):
CST2, ZAR1L, PRDM16, PRDM12, NAALAD2, SOX1, GRK5, TRPC4, EPHA10, RIPOR2, GGTA1P, MINPP1, SCN5A, KLRC2, RPLP1, CTSH, SLC6A13, LOC100132356, SOX6, FREM2, KLRC4, NKAIN3, PRSS35, HPR, PANX3,
PRDM16-DT, IL17RD, IL17RB, LOC100130256, NXT2, COL11A1, DHTKD1, CHPT1, STPG2, STX7, TLR10, RPL30, IGFN1, CLDN23, NGFR, SLC25A5-AS1, SOX3, CDPF1, COL20A1, MYO5B, PPP1R3G, FBP1, SLC32A1, DNAH11, SLC2A5,
PHLDA1, SEMA5A, KCNIP1, ANO1, NIPAL1, ATP6V0A4, SPMIP9, RPL32, DLX6-AS1, CYB561A3, LYPD1, GAD1, ALDH6A1, HSD17B6, PHF21B, ARHGAP6, CD38, GJB2, DIAPH3, ZNF114, NPPB, USP24, PDGFRA, CNN3, ZBTB3,
ANG, ZFP64, SMIM30, CX3CR1, P2RY13, LOC200726, SIX3, GGH, SPATA1, RPLP0, KLKB1, CLIC5, EBF4, CDC14A, MPPED2, ZMAT1, GLI2, SLC16A8, EIF3H, RSPRY1, PTPRZ1, PEX11A, NOTCH2, RPL27A, IL18R1,
FAM86B1, TAL2, DLX5, CCR1, RRP1B, PCED1A, IGF2-AS, FAM86DP, TADA1, TKTL1, ZNF804A, RAD9A, DLX6, RXFP3, RGS10, GPR148, NUP62CL, PON2, AXL, CANT1, MAGEL2, NHS, RPL23, SLC18B1, SPOCD1,
CLEC4A, PLIN5, RPLP2, SLC6A16, POU2AF3, PLSCR5, RPS26P11, SLITRK6, PEG10, PHGDH, RGS18, ZNF649, ECI2, RHOBTB3, IGSF23, RAMP1, CRABP2, CLDN7, PSG7, RARRES2, PTN, HMGN5, SVIL, GAD2, PABIR3,
PALS2, TMED6, ENOX2, TMEM234, VSIG2, PPP1R18, ATP8B4, HCK, OR7C2, ADI1, FOLR2, HPGD, LOC729973, OR4A15, POLR1F, PSME3, LHX8, SNX31, ELOB, S100Z, MOV10, OR2T1, SASH3, SOX2, SMIM15,
EZR, CAPG, HNRNPC, CASP7, P2RY12, RAB3B, SLC15A2, GRIP2, FBXL21P, LPAR3, TMEM272, LOC100240735, PCDHGB2, SOX9-AS1, MIR17HG, TRAF3IP2, SNHG32, ANKRD34B, CNMD, NOTCH2NLA, NNAT, MAGEA10, RPS23, H1-9P, MOB1B,
DBF4B, RPLP0P2, RPS18, CYTH4, NTN3, PTPDC1, DMRTC1, ALB, EEF1A1P9, SLC1A4, ARMC2, EEF1A1P24, ADORA2A, CC2D2A, FAM86B3P, OR6N1, HMGB3P24, PCED1B, CADM2, RPS27, ACP6, SPOUT1, ERMAP, ATP13A5, NWD1,
ALKBH1, TDRD3, CD302, BMPR1B, NR1I3, CLIP4, SIGLEC8, ITIH3, CDC42EP3, RBM43, S100A16, PALLD, ZBTB47, EGFL6, TGFB2, HTR1E, NAT8B, ASS1, VAMP8, SMAGP, PEX2, ATP2C2, MMP28, TTPA, ADORA2B,
CACNA2D2, VAX1, CDCA7, ECE2, ANKHD1-EIF4EBP3, LOC100132304, APOBEC3G, RAB31, CHAT, ATP1A1-AS1, FLJ45079, PPP1CB, WHRN, PCOTH, NR0B2, RPL39, EIF5B, CD82, LOC441052, COL1A1, ACP4, LMX1A, LOC100130987, PPP1R8, ADHFE1,
PLPP3, PRTFDC1, LOC647030, TMEM238, ABAT, TRAF1, HES5, ARHGAP19, REEP6, BATF2, DUT, ABCA1, OR10P1, FAM107A, ACAA2, HCAR3, MAPKAPK3, LRRC37A6P, MUC3B, PGBDF, DCHS1, WDR44, MRGPRE, ARL8A, EMP3,
IL33, NDUFA5, RPL37, FOXO1, DDAH1, CHCHD7, DDX6, OR4C15, NCF1C, EFNB1, RPS29, DICER1-AS1, APBB1IP, DHRSX, LRG1, LCE4A, OR2A12, OLFML3, ITGB4, MN1, PRDM11, WNK4, LINC00158, CCDC15, DLX2,
UGT1A9, ADGRG1, LONRF2, CSMD3, NRROS, TSGA13, TSPAN6, CD86, AVPR1A, TRPC1, EPHA5-AS1, CYP4V2, NTSR2, WDR3, RUNX1, PIWIL4, HAPLN3, COLEC10, ZAR1, HDC, PSAT1, FYN, C1QA, PATL2, CYBB,
ROBO3, TSR1, CIROZ, QPCTL, LRRC34, SUSD3, UBE2F, TMEM263, IPPK, GFRA1, ADORA3, MKRN3, ARRDC4, AIFM2, SALL3, RSPO4, PCDH11Y, APOM, CHMP1B, FIP1L1, RABGEF1, MEST, STK32B, FCGR1BP, INSYN2A,
TEDC2, AGTRAP, OR7E91P, PRR22, TNFRSF10A, HMGB3, RGS22, PLAAT4, OR6V1, KCNQ1, ZNF275, HLA-DRB5, FGGY, DOCK11, AOAH, USP41P, RBP1, CSF2RB, RLIM, RETN, SCAMP1-AS1, LRRC56, SBSN, ACSM2B, ATXN3,
GDPD2, ALG1, GUCY2F, TMEM47, CYFIP1, TBXAS1, ELP2, OR6M1, MYH7, CCDC62, FMO2, SEM1, ITGAM, USP11, SNTB1, TRIP10, HMGN2P15, DAPL1, TMEM216, MEIS2, GSTM2, TMEM80, SELPLG, BTN3A3, MIR9-2HG,
NBDY, INPP4B, VMA21, PFDN5, CRB2, PABPC4, WFS1, NDST4

Low expression (621):
KRTAP5-AS1, VAPB, VHLL, ZNF233, INTS1, EEFSEC, LIPJ, SNRPCP2, GPR153, CPN2, ARHGEF28, ZFP30, SGCG, CARD16, TMEM198B, PSMC1P9, NR4A2, NRBF2, ZNF702P, PPM1G, CYP4Z2P, POLE, RMND1, CCN4, ANKRD37,
TCEA2, UBE2G2, LBX1, NUF2, IMMP2L, MTOR, ADGRG2, RFC4, MAN1B1, SPANXN5, SLC39A2, MARS2, TACO1, CCDC107, RTN4RL2, SHLD1, MPP4, KCNJ4, CCDC124, C10orf67, ZNF611, CA9, CCDC81, CD5, JMJD6,
KLK4, HLA-L, POLR3D, CEMIP2, LOC649305, LCE5A, RFWD3, CFDP1, PIK3R4, STMND1, ARG1, ZNF528, PRH2, BANP, MED30, ZNF497, ZNF747, STX8, ADCYAP1, LOC645181, KCTD2, FGL1, ZNF282, OR2L13, SDAD1,
JMJD4, NOSIP, ABCF1, LOC100128174, CYP2E1, LOC439951, NPHS1, ARMC7, PRODH2, MSX1, BORCS8-MEF2B, COQ10B, FDXACB1, HDAC3, ADAMTS16, OXSM, CSNK1A1P1, CDC5L, WDR70, C9orf40, BCKDK, CDC42EP5, DCANP1, NPM1P39, DDI2,
DEUP1, BMS1P12, ZDHHC17, CCDC89, ZSCAN22, SUV39H1, DAXX, HCCAT5, IWS1, CRKL, CBX4, LOC441722, CPLX3, GAK, CENPH, H1-3, LOC389842, API5, PSMD2, ABCA10, MACROD1, RINT1, UTS2, LSM1, ACACA,
NCOR1P1, FASTKD5, CIAO3, EXT1, GAPVD1, LAMA2, ARFIP2, CPEB1, CARS2, ARFGEF1, POFUT4, OR2AK2, H1-10, PYROXD1, NKAPL, PRDM15, OPTN, LMNB1, MCMDC2, ATP6V1G2, MACO1, LOC100129138, SCMH1, CRELD1, F7,
TNNI2, OR2L3, INTS4, ANPEP, ST3GAL6, SPAG1, POLB, LOC253842, ZSCAN10, KLHL14, POLR3C, SPESP1, PCDHAC1, BNIP1, GOT1L1, BAZ1B, XKR7, C1QTNF4, MIER1, CCDC183, IBSP, LINC02907, NEU3, LSG1, COX7A1,
PHF20, MALT1, SETSIP, MGC16142, EDF1, TMEM253, SARS1, DPPA5, DOCK9, RETSAT, IER2, CDAN1, RAD18, RDH13, LINC00622, NGF, ALG11, EFHD2, DRC4, EPDR1, C8orf76, LOC100289026, PPP1R12C, LIG4, DCAF15,
COA8, BCAR1, CDK7, LINC02877, PCYOX1L, APOO, USP27X-DT, GYS1, ARHGAP29, ARMH4, MTHFR, FHAD1, NPR3, TEX13B, UBE2J2, ATG13, GCOM1, SPTSSB, LOC90834, PRSS55, SEPHS2, FASTKD4, MINAR2, KAT8, GJC1,
HECTD1, TBC1D30, PPP1R12B, FHIP1A, OMP, CSNK2A3, WDFY1, VWA2, TIGD7, ZSCAN31, LOC284825, CSNK2A2, LINC00663, LOC643201, SLC4A1AP, SGCZ, TRIAP1, C5orf34, POLR2E, ZNF876P, SYN3, ETV4, OLFM3, CRYGN, VKORC1L1,
LYZL4, BMS1, TSFM, BARX2, CA5A, COL21A1, MYLK3, FXR2, KLRB1, ANKRD39, CEMIP, PRDM4, HSFX1, HILPDA, TCHP, HR, CYP2C18, TENT4B, AP1M2, DPM1, ANKS3, ALDH1A1, MAGEA8, ITSN2, TPRX1,
LOC644135, TMEM242, PPP1R3E, VSTM5, SMU1, PI4KAP2, POLR3E, TFAP2A, MRPL24, SLC10A5, SLC16A7, FRMD3, TINAG, HNRNPAB, IDI1, ENSAP3, SATB2-AS1, ZNFX1, IFFO1, FAM114A2, SYCE1, NEUROG2, SUMO1P1, YTHDF2, DNAJC25,
CDK11A, TMED9, LOC100132147, WBP2, TSBP1, GNL2, BLTP2, RUMY4, ITPKC, TGOLN2, TRIM26, FSD1L, PLG, NARS2, TRIM54, EXD3, GID4, MFAP3, IL7R, P2RX4, CARD19, AQP9, KCNC4, REL, FRMD6,
FAM3A, TRARG1, PCYT2, GOLGA5, NR2F1, DDHD1, HOXB6, SF3B1, PCDHA8, A4GALT, TMOD4, DNASE1, INPP5B, MEI1, STOML2, KLHL7, LENG1, TUBGCP2, WDR11, FBXW2, DTX4, ZNF697, PICK1, JMJD7, NOS1AP,
DUX4L15, KIAA0232, GLA, ATP11B, C10orf88, TENT4A, DSN1, SPMIP10, FAM157A, FUT2, SLC5A6, DMRT3, PHOX2A, RALBP1, PHAF1, BMS1P20, TXNL1, DNAI2, ZNF784, GPR21, FBXO45, ABCA3, CTNNBL1, TYRP1, SPATS2,
ABCF2, FLII, C17orf100, RTN4R, CALML6, KRT5, CARS1, IRAK1, ZNF284, OXCT2, ZNF232, FETUB, RNF222, KDM8, LNPEP, POLR3A, POM121L8P, SLC2A6, TNFAIP1, DBNDD1, CKMT1B, TTTY4B, SNED1, CXCL8, EN1,
PRKDC, SPPL2B, DUSP1, PRDM1, USP22, TMEM129, SLC1A7, LOC346329, RAB4B, ZNF880, GCNA, TBL2, RALY, FLOT1, ZNF441, EMC3-AS1, HDAC8, CAPN5, WDR4, SUGP1, TAF5, MGA, RSL1D1, DHX8, SIRT7,
ELAC2, ZNF669, C15orf40, SNX21, POLR2J4, DUSP4, ZNF470, LINC01560, MFF, AARS1, SPAG7, FRY, SCX, CADM3, ZNF692, CCDC137, HNRNPKP3, ANKRD62, PARG, GTF2F1, BOD1L2, PAPOLB, VPS36, PTPRM, PPM1A,
ZCCHC3, ZNF410, BMP3, TK2, PAX2, FCRLB, SLC25A30, TAPT1, BBS7, RAB1A, HNRNPA1P35, FRS3, RCVRN, CFHR4, FAM234B, PVALB, TANGO6, ACVR1B, TDP2, NR2F1-AS1, URB1, ADCK1, OSTF1, TCAM1P, FLYWCH1,
FAR2P1, GSK3B, MRPL4, PCMT1, SCAND3, FANCM, TERF2, TMEM169, MAP2K6, NPPC, NOD1, B3GAT3, TRIM37, LOC100126784, ZRANB2, SNRPD2P1, HUWE1, C9orf78, OCEL1, C19orf73, PITRM1, MMAB, TNIP1, CHIT1, GOLGA8J,
ABHD10, ASB8, OR2T5, NUDT6, MYSM1, PYDC2, CCDC51, PLS1, PES1, POLR3F, VPS37C, HSF4, TAF4B, AURKC, SURF6, LEO1, PARD6A, PHTF1, ZNF778, TOP3A, RAB3D, KRT8P45, LINC00339, RAD23A, SGF29,
ARL4C, SHFL, DCSTAMP, SND1, CASKIN1, ARFGEF3, STARD4, LOC731157, ATP1A4, PRPH2, FSCN2, TEKT4, PXDNL, KCND2, PTPRD, LOC100049716, HES7, GATB, SLC41A3, SLFNL1, PTGES2, SKOR1, YIPF2, LCN1, NAPA,
FBF1, LEFTY2, LOC554206, CAPN1, EIF4H, LOC727803, KLHL31, MCF2L-AS1, TRADD, SCAF4, CRTAM, PAPOLG, DDHD2, GCNT4, METTL27, ROBO2, SVBP, AREG, NFRKB, MRPL9, SSNA1, BNIP3L, TDRD1, SNAP29, LIF,
PTPRU, NR2F6, OR2G6, OR5T2, USP30, CCDC158, XXYLT1, CBLN1, RPS6KA3, SMG8, C20orf173, MIX23, RAD52, AFF3, DCUN1D3, ACAT1, MICAL3, OIP5-AS1, LRSAM1, HCG27, RUVBL1, DMXL1, REXO4, ATP2B3, LOC653513,
RAB11FIP3, UCHL5, LCK, SOCS5, RSRC1, BHMT, CXXC5, LOC440461, ADCK5, FSCN3, RESF1, PRKAB2, TNNI3K, SPAG5, MEX3D, MYOZ2, KRABD3, TPM3P9, CD99P1, ZNF425, GPS2

Gene list: septal nuclei, right
